TEKT2 (Homo sapiens): relations recorded in curated interaction databases

TEKT2 interacts with ACOT11 (IntAct/BioGRID) [PMID 26186194, 28514442, 33961781]; ADSL (IntAct/BioGRID) [PMID 26186194, 28514442]; CCDC102A (IntAct/BioGRID) [PMID 26186194, 28514442]; CENPH (IntAct/BioGRID) [PMID 26186194, 27173435, 28514442, 33961781]; CEP170 (IntAct/BioGRID) [PMID 26186194, 27173435, 28514442, 33961781]; DPH7 (BioGRID) [PMID 33961781]; EGFR (BioGRID) [PMID 28065597]; EXOC1 (IntAct) [PMID 31413325]; FARSB (BioGRID) [PMID 26186194]; GFAP (IntAct/BioGRID) [PMID 28514442]; GNB1L (IntAct/BioGRID) [PMID 26186194, 28514442, 33961781]; HELLS (BioGRID) [PMID 26186194]; KIF20A (BioGRID) [PMID 31586073]; KLHL42 (IntAct/BioGRID) [PMID 26186194, 28514442, 33961781]; METAP2 (BioGRID) [PMID 26186194, 33961781]; MMAB (IntAct/BioGRID) [PMID 26186194, 28514442]; MRPL39 (IntAct/BioGRID) [PMID 27173435]; MYH1 (BioGRID) [PMID 33961781]; PLCG1 (IntAct/BioGRID) [PMID 26186194, 28514442]; PM20D2 (BioGRID) [PMID 26186194]; POLDIP3 (BioGRID) [PMID 26186194]; PTER (IntAct/BioGRID) [PMID 26186194, 28514442, 33961781]; RHOU (BioGRID) [PMID 26598620]; TRAF3IP1 (IntAct) [PMID 31413325].